pathogen induced cell death reduced
Caenorhabditis elegans, WormBase phenotype annotations

Animals exhibit a decrease in the extent of activation of programmed cell death by exposure to a pathogen or pathogenic cue, compared to control.

Identifier: WBPhenotype:0001270
Parent terms: is a pathogen induced cell death variant

Genes whose perturbation gives this phenotype (5):
- ced-3 (Cell death protein 3 subunit p17): (allele) WBPaper00004574
- ced-4 (Cell death protein 4): (allele) WBPaper00004574
- ced-9 (Apoptosis regulator ced-9): (allele) WBPaper00004574
- egl-1 (Programmed cell death activator egl-1): (allele) WBPaper00004574
- pmk-1 (Mitogen-activated protein kinase pmk-1): (RNAi) WBPaper00005709
